Organism: Homo sapiens
Source: Enrichr library PheWeb 2019
Set type: genes mapped to variants associated with a trait
Resource: http://pheweb.sph.umich.edu/

Genes (30):
- ADGRA3 (adhesion G protein-coupled receptor A3)
- TIMM21 (translocase of inner mitochondrial membrane 21)
- SSR2 (signal sequence receptor subunit 2)
- HS3ST5 (heparan sulfate-glucosamine 3-sulfotransferase 5)
- JCAD (junctional cadherin 5 associated)
- GOLIM4 (golgi integral membrane protein 4)
- TERB2 (telomere repeat binding bouquet formation protein 2)
- FSTL3 (follistatin like 3)
- DPP10 (dipeptidyl peptidase like 10)
- THSD7B (thrombospondin type 1 domain containing 7B)
- UBQLN4 (ubiquilin 4)
- LRRC2 (leucine rich repeat containing 2)
- TSC22D2 (TSC22 domain family member 2)
- CHAMP1 (chromosome alignment maintaining phosphoprotein 1)
- LRRC7 (leucine rich repeat containing 7)
- PLEKHH1 (pleckstrin homology, MyTH4 and FERM domain containing H1)
- GPR173 (G protein-coupled receptor 173)
- LAMTOR2 (late endosomal/lysosomal adaptor, MAPK and MTOR activator 2)
- DYNC2H1 (dynein cytoplasmic 2 heavy chain 1)
- IFNG (interferon gamma)
- DCC (DCC netrin 1 receptor)
- SDK1 (sidekick cell adhesion molecule 1)
- DCDC2C (doublecortin domain containing 2C)
- FANCL (FA complementation group L)
- UPF3A (UPF3A regulator of nonsense mediated mRNA decay)
- ENSG00000255994
- PTGFR (prostaglandin F receptor)
- TBPL2 (TATA-box binding protein like 2)
- SUGCT (succinyl-CoA:glutarate-CoA transferase)
- FSTL5 (follistatin like 5)

Set: Cystoid macular degeneration of retina
